Organism: Mus musculus
Source: RegNetwork

Targets (13):
Satb2, Gata1, Rb1cc1, Eya3, Fhl2, Ubc, Myog, Smad5, Gli3, Smad1, Smad9, Snw1, Smad4

Regulator: Ski (ski proto-oncogene)
